Organism: Mus musculus
Source: miEAA, miRWalk GO mature

microRNAs (12):
- mmu-miR-9-5p
- mmu-miR-34b-5p
- mmu-miR-24-3p
- mmu-miR-17-5p
- mmu-miR-324-3p
- mmu-miR-190a-5p
- mmu-miR-149-5p
- mmu-miR-301b-3p
- mmu-miR-340-5p
- mmu-miR-758-3p
- mmu-miR-181a-5p
- mmu-miR-15a-5p

microRNA set: GO0017157 regulation of exocytosis
